Organism: Homo sapiens
Source: Harmonizome
Statements describing functions of genes distilled from biomedical publications

ly2: MIR200A, ZEB1
znf385b: VEGFA, ZNF385B
  zinc finger protein 385B.  (NCBI Entrez Gene Database, 151126)
mta3: CGB5, MIR495, MTA3, SNAI1
  metastasis associated 1 family, member 3.  (NCBI Entrez Gene Database, 57504)
xbp1mediated: MIR30C2, XBP1
cilengitide: CDH5, ITGAV, ITGB3, MGMT
pul38: ATF4, CASP1, CDKN1A
ubr3: APEX1, UBR3
  ubiquitin protein ligase E3 component n-recognin 3 (putative).  (NCBI Entrez Gene Database, 130507)
g6pc3: ELANE, G6PC3, HAX1, SLC45A2
lymphedemalymphangiectasia: HGF, MET
cbx4: CBX4, HIF1A, PRC1
  chromobox homolog 4.  (NCBI Entrez Gene Database, 8535)
fzd6gprotein: DVL1, FZD6
cyp26b12: CYP26B1, EXOC6B
polyglutamic: DFFB, MAX
rad6: CBX5, RAD18, TP53, UBE2A, UBE2B
hlx: HLX, IFNG, TBX21, UQCC1
  H2.0-like homeobox.  (NCBI Entrez Gene Database, 3142)
parp10: PARP10, PCNA
  poly (ADP-ribose) polymerase family, member 10. Poly(ADP-ribose) polymerases (PARPs), such as PARP10, regulate gene transcription by altering chromatin organization by adding ADP-ribose to histones. PARPs can also function as transcriptional cofactors (Yu et al., 2005 [PubMed 15674325]).[supplied by OMIM, Mar 2008] (NCBI Entrez Gene Database, 84875)
xrcc5xrcc6: XRCC5, XRCC6
ctrc: CTRC, SPINK1
  chymotrypsin C (caldecrin). This gene encodes a member of the peptidase S1 family. The encoded protein is a serum calcium-decreasing factor that has chymotrypsin-like protease activity. Alternatively spliced transcript variants have been observed, but their full-length nature has not been determined. [provided by RefSeq, Jul 2008] (NCBI Entrez Gene Database, 11330)
xrelated: FMR1, FXR1, LMNA
mir135avldlrp38: HOXA10, VLDLR
dta: LAMTOR5, XIAP
  Catalysis of the reaction: D-threonine (or D-allo-threonine) = glycine + acetaldehyde. (Gene Ontology, GO_0043876)
masseter: KAT6B, MYH9, MYO1C, RUNX2
  A thick muscle in the cheek that closes the jaws during chewing. (BRENDA Tissue and Enzyme Source Ontology, BTO_0001755)
cpx: CPLX3, TBX22
nudt11: HNF1B, NUDT11, SLC22A3
  nudix (nucleoside diphosphate linked moiety X)-type motif 11. NUDT11 belongs to a subgroup of phosphohydrolases that preferentially attack diphosphoinositol polyphosphates (Hidaka et al., 2002 [PubMed 12105228]).[supplied by OMIM, Mar 2008] (NCBI Entrez Gene Database, 55190)
amend: REV3L, TNFSF13B
znf395: IKBKB, MIR525, PPARG, ZNF395
  zinc finger protein 395.  (NCBI Entrez Gene Database, 55893)
tryptic: CXCL8, GH1, LTF, SLC1A2, VWF
fcamr: FCAMR, NFKB1
  Fc receptor, IgA, IgM, high affinity.  (NCBI Entrez Gene Database, 83953)
boulardii: ITGAV, ITGB5
ccpai1: PLAT, SERPINE1

Collection: GeneRIF Biological Term Annotations
